Organism: Homo sapiens
Source: ChEA3 tissue library, brain
Content: genes co-expressed with the factor in samples of this tissue

Co-expressed genes (300):
HTN1, CHD9, CSNK1A1, PHIP, EIF4E, ORC4, KIF20B, ZMYM2, LDHAL6CP, ANKRD10, ZNF292, WTAP, REV3L, KLHL28, CYSLTR1, TECRL, ALG10B, ZNF638, RDH16, REXO1L1P, RO60, NUSAP1, ASPM, RP11-153M7.3, SLFN12L,
ASTN2, UBA6, PGAP1, NXNL2, PAPOLA, GPBP1, CTD-2554C21.2, THUMPD1, TSC22D2, ARHGAP15, TMEM182, FSIP2, RFX3, ACSM2A, AP002962.1, OCLN, RP1-76C18.1, CENPE, CCDC14, TCF4, POTEC, LCLAT1, ZNF644, SFT2D2, CFAP69,
GNAI3, ZNF451, BARD1, MORC4, TMEM33, CLN5, KMT2C, BNIP3L, AC008565.1, UBE2W, PPP2R5E, RP11-749H20.3, CEP350, RIMKLB, G2E3, CCDC88A, PCDHA4, TIGD1, MRPL42, TPH2, KCNE4, ANKRD36C, PPIP5K2, SHPRH, EPPIN,
KDM5B, DENND4C, TCF12, STMN1, ZNF518B, GALR1, ZNF518A, PCMTD1, ABCC9, EFHC1, NUF2, ZNF124, PUS7L, CREB5, DCLRE1C, ASB3, THOC2, MMS22L, NFIA, ZNF286A, TCERG1, FAM111A, KMT2E, MAP3K1, DELEC1,
ZGRF1, SMC3, TRAPPC3L, PARP15, KIF23, LCOR, ECT2, SYNE2, PHTF2, DYNAP, CHD1, PTBP2, FRK, SREK1, RBBP6, NPAP1, KIF14, ARID2, NFIB, SRSF6, TNRC6B, GAS2L3, ZC3H11D, ZNF121, TOP2B,
RANBP17, CBX5, PPP6R3, CEP170, TOP2A, CCDC82, ZSCAN30, TMEM212, CCDC169, OPHN1, PDS5B, AKR1B15, ROBO2, ZBTB10, BMPR1A, FRYL, C18orf54, CPN2, MPPED2, SLC5A1, MTF2, FGD4, ANKRD36, SRGAP2C, PCM1,
NUP107, KNL1, HTN3, AL023806.1, SRSF10, JMJD1C, SP3, LINC02898, MORF4L2, HACD3, RPAP2, EFCAB3, FER, HMGCS1, PSMC6, CASP14, SSBP2, DDX6, MIPOL1, ADH4, CENPC, NDC80, RAD21, COPB1, KANSL1L,
MCOLN3, RBPJ, CA5B, CDK1, ZNF471, APOL4, ALPK1, AKAP13, FAM241A, CIP2A, TAOK1, TIA1, TTK, IGDCC4, PHC3, AGO3, C3orf70, FZD3, MARCKS, ZNF532, RNF139, HTRA4, HAUS6, SBNO1, NHSL1,
TET2, POGZ, CAPZA2, N4BP2, ZNF780A, ZNF562, SMC4, SLC25A36, CRB1, FAM171B, WDPCP, PTEN, ARID4A, PNISR, C9orf72, BAZ2B, CEP85L, TMPO, SPATA6L, ETNK1, STRN3, SMCHD1, MPHOSPH9, UHRF2, ELMOD2,
ZMYM1, FAM76A, RBM39, SKIL, EYS, BCLAF1, SLC39A9, BLOC1S6, RP11-460G11.2, SUGT1, ADNP, SLC35F1, PTAR1, CCDC90B, TMEM209, RP11-98J23.2, USP33, ATOSA, UGT2A1, CCNC, MRPL50, RP11-124L9.2, CKS2, MDM4, HAT1,
TENT2, BAG4, RP11-572P18.1, PPP1CB, TCAF2, ARID1B, MORF4L1, WEE1, HSPE1-MOB4, ZNF117, SPTLC3, DCUN1D1, DYNC2H1, HAPSTR1, WSB1, SNRPGP10, RIF1, TFPI, POLR2B, USP31, ZNF254, BUB1, SF3B1, GADL1, PCMTD2,
EFCAB6, AASS, TBC1D32, SOX4, AL365202.1, C6orf62, ACSM2B, DMTF1, MCTP2, TRA2A, TTC3, DIS3, KDM5A, SEC22A, SCYL2, TOR1AIP2, RP11-33B1.1, CKAP5, HLTF, HELB, VRK1, ATP10B, CASP8AP2, NUP155, XPO1

Transcription factor: LCORL (ligand dependent nuclear receptor corepressor like)
